# hyperosmotic response

Organism: Homo sapiens
Source: miEAA, miRPathDB GO Biological process mature

microRNAs (2):
hsa-miR-100-5p hsa-miR-376c-3p
